Factor: SUMO2 (small ubiquitin like modifier 2) (part 2 of 7)
Species: Homo sapiens
Database: GTRD 20.06
Method: at least one ChIP-seq meta-cluster of the factor in the promoter, -1000 to +100 bp from the transcription start site

Bound genes, continued:
LHFPL3, TEX38, SNORD114-1, KIF16B, TRMT10C, PDPR, SPOP, RNA5SP347, SNW1, RMDN1, PRAC1, FEV, KDM1A, ZNF714, SCMH1-DT, TRIM4, RNU6-218P, NUDT8, RNFT1-DT, CIDEA, ZNF775, RAP1GAP2, ASZ1, ENSG00000199815, GREM1,
C2orf69, PIP4P2, ELF2, STARD10, LGR5, KANSL2, PALS2, PIN4, TM9SF3, POLE, LINC02193, FAM114A2, TPGS2, AC008734.2, SPEN, PCBD2, AC008764.6, FBXO48, EML3, ENSG00000230889, GTPBP8, GEMIN8, VSTM2A, COMMD10, AL358613.2,
IPMK, TPX2, ENSG00000232332, ENSG00000259171, DIP2A, ABCC1, MAB21L3, USP5, GOSR2, USP17L18, ENSG00000250656, AP005328.1, SNORC, SRSF2, IDH2, AC090360.1, CCNO, ENSG00000229016, LOC100505942, ENSG00000232480, CACHD1, SOCS6, FBXL13, ENSG00000124593, LINC00467,
MFAP2, COG4, PROS1, ZNF185, ENSG00000273066, BTBD2, ATP5MC2, ENSG00000224358, DEPDC1-AS1, ATP5F1A, DHH-AS1, FGFRL1, ENSG00000236333, PLAC1, ANAPC11, RABL2A, SHISA5, MIR4690, GTF2H1, RAP1B, GRWD1, ENSG00000231188, SRGAP1, TESK2, CHRNA1,
BBS1, AC108488.1, HOXB3, ENSG00000261348, ZNF287, RBM41, TRIML1, AC105046.1, GP1BB, GPER1, MS4A18, SRSF10, LINC02406, WT1, SMDT1, PGAM5, CMBL, REEP5, RPS6P10, LOC105374971, CSNK2A2, ANKRD36BP2, DNAJC28, ENSG00000233270, LEAP2,
ENSG00000145979, AC004817.3, TSHZ1, ZNF528-AS1, RREB1, ENSG00000271002, LINC02482, PYROXD1, ENSG00000180071, RPL7L1P9, ZNF625, ENSG00000223653, ATP6V1B1-AS1, HDAC2, TMEM126A, CAMK2D, NOS1, ANKRD6, ENSG00000274468, ZNF517, PCOLCE, POLR2D, CFAP74, IGFBP2, MAIP1,
DERL2, LINC01201, DHRS4L2, HAUS6, CTBS, ANKRD50, SPART-AS1, LCA5, TRCR1, SVIL, AL353600.1, NGRN, SRCAP-AS1, AC099681.2, AC116036.2, THNSL1, MAP3K10, L3MBTL1, AL121761.1, LOC107986400, LINC01686, LHX4, PDE4C, BTBD19, IFT172,
RNU6-1150P, ENSG00000237301, LINC01258, NOL3, ARLN, LRIG2-DT, STX8, CFAP52, KBTBD11-AS1, RNY1P15, C2CD2L, FBXO30, AP2B1, TSLIG2, LINC02777, ENSG00000277460, TADA2B, XPO7, POP1, TOMM20L, RCC1L, HTR3A, AL020996.1, ENGASE, RNU1-108P,
MTMR1, LOC100130357, ZBTB26, CD34, TMEM44, MIR6815, TRANK1, ENSG00000270316, RPS25P3, GLOD4, PIK3CB, LHX1, ENSG00000279160, SMCHD1, AL049794.2, MICA-AS1, ENSG00000263020, RPL26P8, MAPDA, AFG3L1P, BTBD10, UTRN, SNX25, SCO1, HM13,
RN7SL653P, AC084125.4, RPS4Y1, SYVN1, AC027279.1, FPR1, CACNG7, VPS9D1-AS1, MBD3L1, CCDC92B, GFRA1, ENSG00000278813, MVB12B, TTLL13, SOCS3-DT, ADGRF5P1, ENSG00000173810, IL10RB, SNAPC1, LIN7C, AC034238.3, LINC02965, RAD50, MATCAP2, MAP3K7,
MBTPS1, LOC101930100, H2BC26, RNF44, AC231533.1, GCNT1, METRNL, BCRP2, ENSG00000215067, MYO1D, AC010198.1, ETFBKMT, TSLIG1, MED26, DYNLT1, NOS3, RRAGD, C5orf34, RPL18, CCDC122, ALG14, ELOF1, TXNDC16, CARMIL1, ENSG00000224086,
UFL1, Z98752.4, RABGGTB, LRFN2, MRPL10, RNF114, DLX2-DT, EPM2A, TSC22D2, ENSG00000213003, SETDB2, MRS2, RRP1, BSN-DT, HEXIM1, AC005597.1, LOC102546299, PRKCB, HMGCL, MIR126, SLC10A4, SMARCC1, RUSC1-AS1, GC, KLHL18,
ITGB7, ZCCHC14, ATP6V0E1, RGS10, ENSG00000265888, RNF14, ENSG00000228791, AC018766.1, CSF1, SLC25A44, IL12RB1, MOSPD1, PAWR, GXYLT1, DSTYK, MIR4522, LINC02410, ADAMTS3, TMTC4, ENSG00000273154, LCN6, NARF, SLC9D1, ENSG00000261717, ENSG00000238287,
NEUROG2, ENSG00000255439, GPALPP1, MRGPRX13P, RRP7A, ENSG00000231920, CCDC30, FLT1, RIN3, ITGA2B, PRKCD, STK35, NOL8, ENSG00000281010, MIR5694, TGFA, MALAT1, ENSG00000237980, SLC25A22, TMED2, GRN, ENSG00000270177, BTN3A3, ZMAT5, ENSG00000181227,
ZC2HC1C, ENSG00000232903, BRCA2, SSTR5, OGFRL1, AC079949.1, ENSG00000255992, NBN, SEC23IP, ATP6AP1-DT, PGBD1, POLR2J4, ENSG00000225446, AC008438.2, DCTPP1, TP53I13, ENSG00000248290, HEBP2, MTCH1, MTA2, RUNDC1, CHKB, ENSG00000256262, ENSG00000263307, CYB5R4,
ENSG00000225813, LINC01664, SPACA5, DENND4B, HNF1A-AS1, HSPA4L, CALCOCO2, YJU2, ENSG00000227540, MTX2, FDPS, ZNF740, ENSG00000224418, AL590867.1, AC025580.3, CCDC90B, ZNF573, RPS6KA4, AURKA, ZNF343, TMEM263, ZNF763, ENSG00000271918, TMEM131L, MIR145,
WDR13, TBC1D2B, RWDD3, TMEM63A, ARHGAP21, AC133552.5, METTL4, IPO5, RPSAP31, MRPS14, HLCS-AS1, NCAM1, EPN2, ERO1B, CEACAM16-AS1, THAP2, IGHMBP2, CD81, LDLRAP1, GEN1, ZDHHC18, ENSG00000267317, MBD2, MFF-DT, APAF1,
ADRA1D, PRSS16, OCIAD1, DBT, ENSG00000273184, ENSG00000246263, BTRC, AC100861.2, ENSG00000226314, PPFIA1, NBPF12, RNU4-48P, ENSG00000260170, AC114489.1, LOC105369885, LIAS, KHDRBS1, AC012409.1, CCKAR, SKA3, ARK2C, ENSG00000254286, MRPS21, NUCB1-AS1, LINC02798,
LIPT2-AS1, ELP6, MIR148B, TLK2, CHMP6, ENSG00000225979, GUK1, AC024267.6, RNF135, MIER1, H2BC13, COL4A4, BCRP7, TRIM33, ENSG00000260624, KIAA2013, CDCP1, NFU1, DGAT1, RPL37A-DT, MBD3, GRM8-AS1, P2RX2, LINC02014, ASNS,
SS18, CDKN1B, AP002478.2, EMG1-1, GTF2F1, SP1, AHDC1, RHEBL1, BICRA-AS2, ENSG00000229539, C4orf51, PTGR3, SLC25A43, ENSG00000258072, ZNF619, RBM14-RBM4, GABRQ, GNB5, NECAB2, CBX6, EIF4G2, CCDC174, NPRL3, AKAP8L, GABPB1,
UQCR10, DDX10, CWC27, SNORD33, NTRK2, STARD8, ENSG00000234509, OGA, SNORD12C, TEX30, TMOD3, AC005972.3, ENSG00000144785, LINC02104, MYLK, GMPPB, PER2, CDKN2A, SMAD7, RSPO2, ENSG00000233405, SETBP1-DT, ENSG00000230500, RNASEH2C, MTF1,
AP000640.1, SEMA6A, GFI1B, SPTLC1, ACAA1, DOCK4, PTBP2, SMAD2, PROC, LCP2, LINC00708, COPB2-DT, ENSG00000254607, ENSG00000264289, ENSG00000254027, SCFD1, ARV1, SHISAL2A, MEGF10, ODC1, PPIL6, DOC2B, ENSG00000257489, MIR4733HG, RPS13,
ZNF223, LRRC46, CDV3, MEF2C-AS1, SCAND3, AL592295.4, PREB, ENSG00000226766, C2orf76, AC018653.1, H2AZ1, MIR3667HG, KCNB2, APOC1, ENSG00000257512, RAC1, PTPRG, CDK14, ONECUT2, C5orf22, SLC12A5, ENSG00000259720, BMAL2, TTBK1, NUDCD3,
CENPB, KCNMB4, FASTK, CCDC162P, RN7SKP248, ENSG00000251550, SLC18B1, LOC124903031, APOD, KCNK9, RASD1, COMMD1, DRC8, AC004825.2, ARPC5, TIPRL, USO1, NAMPT, LOC729732, VAV3, LNPEP, RPS24, OARD1, SS18L1, ENSG00000280168,
NFAT5, SRPRA, GATD1, HTR7, AC136475.7, ENSG00000226580, FBXO4, N4BP3, SPTLC2, ASB6, ZEB2-AS1, ZNF552, PICART1, SLX4, CD72, RNU6-2, ENSG00000259251, ENSG00000225969, KIAA1143, WTAP, B3GALT6, ALDH1A1, ARX, LOC101928087, SLC2A8,
FAM228B, AC020743.3, PRDM12, NSUN5P2, EZH2, ENSG00000229332, TJP1, ANKRD31, WDR87BP, RNF152, RPL22L1, ENSG00000267191, ZNF699, LINC02352, ADGRF3, BUD13-DT, LINC02175, NABP1, ENSG00000231747, CD70, PDCD7, AL596244.1, ENSG00000237361, HINT3, SC5D,
RIDA, WDR77, RNU6-1337P, AIFM2, PADI2, PCBP1-AS1, AC018541.1, GHRHR, TOX-DT, AANAT, SLC22A14, OXLD1, SLC5A3, LSM14A, ENSG00000244193, ENSG00000130703, GPC6, HK1, RBM6, NRARP, MTREX, SMG5, ENSG00000253228, RBM28, OTUB2,
ENSG00000279935, VAPA, UBAC2, ENSG00000240790, PURB, ENSG00000249359, BIRC3, ZNF296, NUMA1, NUP153, COP1, PADI1, HSPD1, ENSG00000234489, LINC01775, ZBTB40, RAB6C-AS1, SUCLG2-DT, RTN1, AC013509.1, SLC19A1, TUBGCP4, ENSG00000229473, ENSG00000269590, ENSG00000233129,
AC026202.2, MAD2L1BP, DBIL5P, RNF32-DT, LPCAT3, CRIPT, AC008703.1, ENSG00000224616, UPF3A, KIAA1614, PRPF6, SLC22A5, SARM1, SYT11, ZDHHC8BP, KRABD5, MACROH2A1, RPL21P18, CD59, AC087289.2, AL162591.2, DGCR8, ENSG00000279605, ENSG00000229862, SLC37A4,
STEEP1, ENSG00000258465, LINC00863, VPS26B, ENSG00000226819, WDR43, SLC6A19, RIBC1, LRAT, OCRL, AMPD3, hsa-mir-423, GBF1, ENSG00000231991, AC074194.1, HSPA1A, ALG10, MIMT1, BRF2, LEPR, AGK, AC005549.1, ARHGEF11, HSPA5-DT, RAB35,
PRMT8, METTL25B, MTND4P2, THAP5, AFG1L, LOC124903931, ENSG00000267315, BTBD7, BCAS3, PDE7B-AS1, MTNR1B, HOMER2, RNA5SP53, FCMR, ENSG00000281501, ARSG, LTBR, KCTD10, ZNF37A, RPS17P6, CHRNB4, LINC01567, SLC25A32, ABITRAM, ALDOA,
MYO5C, MIR27A, DUS4L, GTPBP1, PRKG1-AS1, ENSG00000229447, ENSG00000213297, RNF103, SPATA6L, SETD5, AC125603.1, RPRD1A, CHILL1, PACS2, TMTC2, ENSG00000255679, NPHP4, ENSG00000228283, ENSG00000256098, C6orf58, HNRNPC, ENSG00000257135, PENK, ENSG00000274922, POU2AF1,
KCTD12, YEATS2, AC010319.3, RPL38, EGR4, PTPRG-AS1, DYNLL2, ENSG00000226964, ENSG00000256083, GPRASP3, CPSF6, STK24, LASP1, EXOC2, DOT1L, MSRB1, COL2A1, AP1G2, NEDD1, IL18R1, AIM2, DNAJC27-AS1, UFSP1, FAR2-AS1, FBXL5,
SDHAF2, SMIM47, SVIP, HAUS5, TLX1, FARS2, LINC03146, PTENP1-AS, ENSG00000274086, PPAN, IFNLR1, CTR9, TXNL1, CHPT1, CTAGE1, EXOC5, ENSG00000260233, OSBPL1A, ENSG00000264138, AC124944.1, CTBP1, SFXN4, LINC01003, LINC01909, STRN,
IFITM9P, ENSG00000271430, HCCS-DT, LINC01285, ENSG00000258325, KCNQ5, AGTRAP, PRKCE, AL049775.2, COQ6, ENSG00000218672, ENSG00000259784, ENSG00000247872, ZNF346, AL162231.2, HMCN2, LOC124901405, ZNF419, IMMP2L, TBC1D14, MIR933, TAF12, TMOD2, OSER1, CCDC87,
ENSG00000228737, H3P20, LRRC34, METTL22, LOC105370802, NPTX2, ABHD15, ST8SIA6-AS1, FADS3, LOC105375614, ISYNA1, GRAMD2B, ADAMTSL4, TRBV12-2, IGSF8, LINC02800, SYNGR1, PPFIA3, HCRTR1, MTG2, GPC2, AC104534.1, MIR7845, ENSG00000280245, SLC35B3,
WNK1, PRSS30P, KPNA5, DNAJB5-DT, MYH9, LAMP3, PAGR1, AAR2, RAD21-AS1, LINC02343, LOC124906712, SFPQ, ENSG00000277966, AZI2, ZP3, DNAAF3, LNP1, PCGF3-AS1, PLBD2, NKAIN1, PFN4, SMAD3, AL358933.1, SH3KBP1, GLT8D1,
PPP2R5B, CHMP4A, GSTP1, LOC105371240, FNBP4, AC032019.1, AC073842.2, LOC101927879, ENSG00000242162, RNA5SP21, DCUN1D3, BRCA1, SUPT6H, AL137060.3, REX1BD, AC254629.1, BAZ1A-AS1, LOC124905119, ENSG00000250599, IFNAR1, RCOR2, MND1, RORC, ZNF574, NUP54,
PJVK, ENSG00000237073, PDHA1, RFK, ENSG00000225442, SPCS1, AL353593.1, CASP3, SART1, DYNC1I1, RNU6-383P, MIR606, GABARAPL2, TCF24, LMNA, METTL14-DT, OR5P3, ZNF532, IFI44L, FAM81A, AC012055.1, SDHAP3, ENSG00000251171, ADGRV1, ENSG00000257355,
ENSG00000260340, ENSG00000280311, MIR3180-4, HACL1, ZNF529-AS1, TBC1D22A, TAF1C, PUSL1, LIG3, TTC23L-AS1, ARL6IP1, LYSMD4, XRCC6, GH2, CASP4LP, ZFAND2B, YJU2B, SPMIP8, DSC1, NOXO1, CENPL, PSME3IP1, EIF3G, SOX12, C2orf42,
RPS6KB1, SAP18, STAG1, ENSG00000274356, ENSG00000242337, MRRF, TRAF1, SBNO1-AS1, SPAG1, SYNGR2, ENSG00000235944, XRCC5, PABPC4L, FLYWCH1, ENSG00000266969, RAB11B, AK4, NDUFAF7, GIPC1, RNF168, LOC100287290, ZNF790-AS1, ENSG00000241721, AL445307.1, NEU3,
ENSG00000252537, ZFY, IQCH, MIR3153, ENSG00000277324, CYP2W1, AL360012.1, TBL2, GDAP1, MT-TI, MAP4K1-AS1, PNP, AL445531.1, LDHB, EIF4G1, TSC22D3, IFI44, ZC3H7B, HBZ, TACR1-AS1, SFR1, TRGC1, EIF3J-DT, MMS19, PFKL,
CILK1, C10orf53, MTPAP, ENSG00000260274, IRF1, PSMC5, AC005614.1, CCDC163, ZNF280B, AC100793.2, ZNF892, ARF5, ENSG00000273217, DDX55, TRIM26, STIM1-AS1, STX10, DDX39B, AL161785.2, LINC01990, LOC100128770, HUNK, PTCHD3, EXD2, AC011473.2,
C11orf71, CLIC4, AC024651.2, ODAD4, ENSG00000271266, NCAPD3, ACE, MRPL37, GAN, ENSG00000255045, SERTAD1, KIAA1671, ENSG00000125695, CHUK, POPDC1-AS1, ANXA2R-AS1, METTL1, ENSG00000272994, ENSG00000244300, DGKD, SNHG20, GLYR1, DNA2, ENSG00000259498, ARHGAP15,
SNORD42B, NSUN4, DIAPH3-AS1, NFKBIE, EVL, B4GALNT2, MGA, TIMM23B, MORC2, GGA2, AL034548.1, LMNTD2, DYNC2H1, AC026471.4, KDM4A, PDCD6, NOL7, SUOX, FHIP1B, DCP1A, OTUD4, AZIN1, GPR156, MSX1, SEPTIN5,
ENSG00000259867, TNFRSF19, POP4, PPP1R3G, SMG1, ENSG00000236519, IKBKG, TRIP10, MGAT4B, CFAP20DC, CLSPN, PPARG, CRK, EEF2, TGIF2, ENSG00000214067, BATF, ENSG00000270598, SKP2, ENSG00000215492, BCL6, ENSG00000274562, B4GALT2, ANKS6, TLCD5,
UBXN8, WHAMM, SMIM20, PHF20, ENSG00000200084, COP1P1, MIR574, ECEL1, POLR3D, RUFY2, MINPP1, AC073333.1, ALDH2, ENSG00000271576, VAPB, RBSN, PIWIL1, CDH17, TNFRSF10C, ENSG00000280087, LPIN1, DAB1, ZNF470, PSMA5, ZBTB9,
C17orf114, ACP2, ENSG00000248986, BBC3, ENSG00000233937, IL1RAPL1, ENSG00000217825, ADGRB3, HECW1, RNU6-777P, WDR18, ENSG00000232098, MIR3190, RPS2P42, MBTPS2, RELL1, GPR37, SPRY1, F2RL1, ENSG00000228259, AP3M2, RPL34P26, DDR1, ENSG00000260352, NOTUM,
AC090630.1, DISC1, ENSG00000225975, ZNF562, PXMP2, TSEN54, PAN2, LINC03064, SLC38A6, AP000911.1, ENSG00000181741, LRRC3-DT, LDLR, ITM2C, ZNF205, COL6A4P1, SHPRH, ZNF584, TMEM242, DCAF17, LAMA5, OXTR, HIF1A-AS3, ENSG00000226200, ZNF264,
ENSG00000232104, CSF2, NUCKS1, RNU6-236P, LINC01310, AC008667.4, BMP8B, PET100, PXMP4, FOXP4, MGP, MATR3, SNORD54, CBLN3, LENG8, PLCD1, COPS6, ENSG00000277599, LINC00240, ENSG00000258565, ENSG00000215512, ELAPOR2, AP006621.1, SHANK2, DRD3,
LOC100287840, ENSG00000215447, MRPL55, DMAC2, KIF1B, WDR83OS, RFX1, AHCY, TMED5, ENSG00000237557, ENSG00000258773, SLC29A3, GCH1, ENSG00000188850, MORN5, CYLD-AS1, ENSG00000279393, C3orf86P, LINC03143, AP001160.3, AC008736.2, PLA2G4E, ENSG00000251583, HOXA4, ILK,
ZNF575, ENSG00000254610, JKAMP, SAT1-DT, ADAT3, PUF60, SNX17, RNU6-9, OGG1, ENSG00000267519, REEP6, ATXN2L, ARCN1, CYTH4, ERICH6-AS1, SLC30A2, AL353622.2, AC073869.5, ERMAP, ENSG00000258658, RPP38, AL031651.2, LMNTD1, ENSG00000227706, KIF3B,
RNA5SP433, MIR4754, ENSG00000242759, CYP4F12, ENSG00000232202, NEURL1B, ATF7, MID1IP1, CLPTM1, PDZRN3, DAP3, SLC8B1, RPL7P3, JMY, ICAM4-AS1, UTP25, AC007405.2, RHOC, RHEB, ENSG00000231622, HSPA6, TASP1, SCTR, MCM6, POLR2J2-UPK3BL1,
RFTN1, AKT2, NBPF26, GSPT1, ENSG00000267475, RPGRIP1L, ZNF593, FGF7, DNAJC5B, DIXDC1, LHFPL2, TM2D3, ACP5, PDE6C, MIR2113HG, INTS6L-AS1, GTF2A1, TMEM238L, ARL2, DNAL1, ENSG00000257718, RPSA, CHMP2B, GORASP2, BSPRY,
ENSG00000256627, IMP4, NIFK-AS1, LOC101929488, RNA5SP162, DOK7, JAKMIP1, HDHD5-AS1, AL137009.1, NEDD4L, LINC02846, AC009126.1, ATAD2, ALKBH4, ENSG00000260572, AL591686.1, KPNA2, ZFYVE26, AC026367.3, NUBPL, PACRG, PHKB, HLX-AS1, EPC1, TRMT44,
IQCB1, ACO2, VWA3A, C1orf167, SLC7A14, HNRNPUL2-BSCL2, AK9, RPL39, CBLN2, GRIK3, ENSG00000258569, NUCLEOLIN, NEFL, SEMA6B, ZNF483, TTC16, RIT1, NBPF1, ENSG00000279056, COPS2, MICALL1, CACNA1I, NRSN2, TPRXL, PPM1D,
BRD4, SKIC2, PEX10, RNU6-923P, POU3F1, HERPUD2, AC025287.2, AC110792.3, RAB2A, MEMO1P5, VPS72, DIAPH1-AS1, CGREF1, TCF12, NUDT6, ENSG00000279126, DYNC1H1, C1orf50, U2AF1L4, LOC100419318, ENSG00000230658, GPR158, EBPL, RASD2, ENSG00000276609,
TUSC1, IFT25, UGP2, CTNNAL1, APH1A, CTSH, ZNF202, NEK7, WASHC4, SLC30A9, DNAJA3, LOC124902453, ADCY6-DT, POC5, NCBP2L, FNDC3A, CRYBG2, BUB1B, DLD, AP000547.3, SQLE, ADD1, AC068724.1, NLGN2, RLIG1,
PHLPP1, CASP7, CCDC63, THRB, GBX1, BTBD18, B3GNT4, STEAP1, LNX1-AS2, PUS7, MGRN1, COL9A1, PTDSS2, ZBTB4, PXT1, CCDC8, CUL2, ENSG00000244301, ENSG00000271857, OSBPL9P5, ENSG00000255113, ENSG00000279901, LAMA4, MAST1, TTBK2,
RPL10, PCAT7, ENSG00000111671, ENSG00000278952, UBXN2B, SLF2, BCO1, CEBPB, TBX1, RN7SKP168, RAB18, GPRC5C, ENSG00000272741, AC091180.3, TCEAL8, RBM11, EIF4EBP1, ADGRG4, AC008763.1, BTG2, MINDY1, NIPSNAP1, DHX32, AKAP9, RNU6-1219P,
APOO, RPS29, ARL14EPP1, LOC124900243, GPR39, APPL2, CT70, LOC124904522, STK3, DCTN4, ENSG00000259943, TIMM50, LINC02608, ENSG00000255198, HTRA2, PRPF38A, NAA10, LDHC, LRRC63, BBOF1, LOC101928565, ENSG00000279663, NOSTRIN, HPCA, ENSG00000236380,
PRPF40B, LZTFL1, FAM13B, BLZF1, NDUFAF2, IL20RA, PHF7, SLC38A1, RND2, MARCHF7, ATP6V1FP1, GAL, LINC00937, AC100835.1, RAPGEF2, TMEM253, ARMCX5-GPRASP2, RBMX2, MTHFSD, MAP3K11, CATSPERZ, RELL2, WHRN, ZNF77, ASXL3,
ENSG00000279708, ENSG00000132832, LAMC3, TMEM183A, PABIR3, TMEM63C, AP001266.1, IGLV3-32, AC244100.4, CAMK2N1, NCSTN, ENSG00000259562, AC009812.1, CYP3A43, CNTNAP2, GS1-24F4.2, TPP1, UBE2H, MTND4LP26, AC100774.1, TMUB2, CHD9, LOC105373757, ENSG00000251569, LINC02444,
MLH3, AC078850.2, RSPH3, RNF19A, TAB3P1, ALDH3B2, UQCC5, ENSG00000255517, CLCN1, ADIPOR2, PRND, NUFIP2, H3-3B, BHLHE22-AS1, SLMAP, TDG, THYN1, KHDC1, ENSG00000220908, LINC01562, LIMS1-AS1, WDR87, GTF3C1, DTYMK, NFXL1,
GAR1-DT, SAAL1, SERPINB6, ALDH1A3-AS1, ENSG00000272162, DNAJB1, TBC1D10A, NARS1, INPP4B, TSPYL4, TOLLIP, POLR2K, SEC14L6, ARRDC2, SPAG7, FRG1, SLC30A4, TIMM23, VHL, GNB1, SIKE1, PTPRN, MRPL45, WNT10B, TULP4,
CHRNA4, PCYT2, FBXL19, EXOSC9, DPM1, GCLM, RNU6-806P, ENSG00000260641, TRPV1, SNRPG, AC025048.1, ANG, CEP15, NLRX1, CGGBP1, NR1D2, SLC6A4, ENSG00000280340, PHAX, AC090527.3, ZDHHC9, SELENOS, MIR584, ENSG00000231160, FHIP1A-DT,
TAMM41, AC008667.3, CYP7A1, DUSP9, BOLA3-DT, TSTD3, ENSG00000223398, LY6K, UBE2I, MIR4757, LRRC61, TMA16, SNX10, KCNS3, NDUFS8, NXPH3, GOLGA5, LURAP1, SQLE-DT, SCAP, ENSG00000227038, ENSG00000266251, SLC35E2B, LINC01011, LARGE2,
RALGAPA2, ENSG00000257839, CFAP36, ENSG00000241810, TAFA5, RBM4B, KRT83, H4C16, PGGT1B, CYP26B1, SCD, ENSG00000260778, SGSM2, SLC25A11, TEX28, MLX, TMEM91, PBX4, FAM120A, ENSG00000283403, SLC8A1, AP000688.3, BMS1P4, TREX2, ACSL3,
MICU1, RBM42, ELF3, NRAV, HARBI1, ENSG00000258957, XKR7, JUND, NDN, AL021878.2, DIRAS2, MIB1, TRA2A, C1RL-AS1, RPUSD2, MED19, LOC124900559, SLC22A23, ENSG00000258677, ENSG00000259349, ENSG00000226055, HDGF, ATP5ME, AC128709.1, H4C13,
ANO2, CCSAP, ENSG00000215237, IRF2-DT, MED1, ZNF770, ENSG00000279777, CPEB1-AS1, ENSG00000242242, DDX1, LOC375196, IDE, CCDC112, H2BC12, THBS1, RNU2-37P, RNA5SP78, ENSG00000250448, CLUH, NETO1, HPSE2, TMEM203, ENSG00000257848, NUP205, LCN2,
ENSG00000280959, ENSG00000259467, MRM1, EIF4B, ENSG00000283411, ENSG00000230641, DEXI, LOC124900375, SPOCK1, CREM, CHCHD5, ENSG00000205488, ENSG00000231231, PARK7, HNRNPA2B1, GALNT2, CREB3L4, MCU, ADAM9, RNF207, NKRF, NAT9, AP1M1, DHCR7, TOP2B,
CSNK2A1, SAMHD1, PROX1-AS1, MYCBPAP, PTPRM, ENSG00000272693, TACC1, TMEM87A, UFSP2, AC105105.4, GLB1L2, LINC01700, SLC25A30, LINC00327, UNC5C, SCGN, LOC124900179, MAP2K3, H2AC21, EOLA2-DT, LRR1, SMIM32, DPYSL5, ZFP64, KCNS2,
ENSG00000260899, NRXN3, ENSG00000255073, DNAI7, ENSG00000228327, WDR31, MTERF3, RUNDC3A, MYO10, ENAM, SUGT1-DT, HCFC1R1, PIGH, AC135012.2, DMRTB1, NKX2-2, CCDC120, AC010997.5, ENSG00000258125, IFT74, RDM1P5, LOC124902439, MEI1, PTOV1-AS1, NCALD,
NUAK1, CENPF, C21orf58, ENSG00000261029, NR2F1, TP53I11, KPNA6, RPS27L, IFT56, ALOX12B, PTPN11, ENSG00000105889, USP19, ENSG00000260018, KRT7, SSH1, DIPK1A, RPS20P17, AC009093.4, TNPO2, IRF2, RDX, MATN1-AS1, C12orf57, ALS2,
NORAD, CFAP298-TCP10L, FADS1, MIR320A, NANS, GZF1, SKOR1-AS1, TAB3, ZFC3H1, NAXEP1, DCAF4L2, TK2, AL161756.1, SP8, ATG13, POLR2F, EPIC1, GABRD, PLEKHH1, UBTF, ABLIM3, KIAA0087, MCM8-AS1, ENSG00000279729, MT-ND1,
AL356019.1, QPCTL, SCAI, SRA1, CCDC86, DHRS3, GOLGA4, KIDINS220, AL359317.1, PRP4K, CRLF1, PLPP3, IP6K1, CRYBA2, KLHDC8A, RANBP3-DT, KPTN, ISM2, KDSR, PIK3CA, RAB33B, DCAF11, HINT1, ENSG00000220347, LSG1,
MTARC2, OAZ3, AL645608.8, MILR1, TPM2, FAM120AOS, PRKAR2A-AS1, DENND6A-DT, TMEM74, MPZL1, PDIA3, NOP56, ENSG00000280078, PIGP, CYTH2, GIPC3, AL161772.1, ENSG00000280186, SYT12, ENSG00000269966, ATP7B, TMEM41B, SLC6A12, UBE2B, BTD,
ENSG00000255093, ALOXE3, ZNF677, RAPGEF5, EXOSC4, GRHL3, UBR5, RRAD, GGA1, AGXT, PDP1, CFAP57, ZNF439, CDADC1, ZNF433, H3-3A, TMX2-CTNND1, ME1, ARL15, BTG3, ANKAR, NUDT4, ROPN1L, ENSG00000237586, AC117394.2,
SNHG11, ZNF827, PIP5K1B, BLCAP, NUCB1, ZNF100, RBM27-POU4F3, MTFR2, ALKBH3, ENSG00000271888, NF1, UTP11, NRBF2, AC015726.1, IFT70B, NIM1K, ENSG00000226564, C6orf136, DAPK1, BEGAIN, PTPDC1, ENSG00000254692, NTN4, ENSG00000273654, LINC01844,
TK1, MAP2K7, AC087399.1, PTPRJ, SDCBP, LINC01964, LRP8, TMEM181, CTSO, MOGAT2, CD99, RNA5SP131, FBL, RTN4R, THEM6, GPT2, LOC105370792, FAM185A, CCDC125, ENSG00000273015, MIR200CHG, CDH1, AC018521.7, NME2P2, SEMA4F,
EIF4E1B, ENSG00000260249, AF124730.1, NCAPG2, DNAJB9, AC133550.3, SIGLEC16, SLC30A6P1, HK2, MARCHF4, C2CD5, IKBIP, PIGU, TNIK, NAF1, RPL13A, OAS3, LINC02454, PNPLA4, ZNF527, SLC52A3, NDUFA11, SMIM14, ENSG00000226074, CYB5A,
LOC124900775, FAF2, ENSG00000250620, ENSG00000267264, ENSG00000212127, GJB2, PTPA, INTS14, SPRED3, LENG8-AS1, ENSG00000279066, DCUN1D5, FEZ2, NASP, S100A1, ENSG00000250347, PRRC1, PDCD4, ZYG11A, CDK17, ENSG00000240777, STUM, SNRPE, YAP1-DT, UBE2E3,
DDX59, SLC10A3, ADD3-AS1, CIC, AMN1, COPS8, ENSG00000259603, CACNA2D4, AC018358.1, TTC27, ZXDC, AC139493.2, CCDC192, CCDC40, MTND5P11, AC009464.1, AC015631.1, SPATA7, ENSG00000282527, MIR1225, MTDH, ATG16L1, SDSL, CCDC124, SFMBT1,
BASP1-AS1, AC006116.5, OTUB1, C2orf15, GRHPR, MMRN2, MSL3P1, SETDB1, AC100778.2, ENSG00000260152, ENSG00000230258, ARMC5, LINC01558, LOC105375070, SPEF1, SHLD3, METTL9, ZNF778, ENSG00000244310, DMRT2, DDN, AC003102.1, GPAT3, CST9, MICA,
COLEC12, TFR2, PLA2G4B, LMBRD2, ABHD4, GLS, SCFD2, SAMSN1-AS1, ACADM, PEBP4, AC108863.2, LINC01132, SNORA26, ENSG00000238085, DPEP1, FAM178B, LINC02980, ENSG00000279939, TMC5, ZNF831, RNU6-26P, SLC18A2-AS1, LINC01898, SLC60A2, LOC100652758,
ENSG00000233246, CHCHD6, HERC6, TJP2, PACS1, AC048341.2, SPARCL1, CCDC32, TTC23, ENSG00000224167, SSTR5-AS1, WDR48, ENSG00000262728, ENSG00000250600, RNU7-116P, LMX1B-DT, C5orf63, ENSG00000236677, TMEM134, RCC2P4, DBR1, ARHGAP25, TMCC3, AC010654.1, AL139230.1,
CAPNS1, SMIM19, ANKRD24, AC116003.3, SORL1, TH2LCRR, NETO2, CDC73, ENSG00000249540, AP005262.2, STARD4, SDAD1, ENSG00000279123, ALDH9A1, GFOD3P, ENSG00000213046, TMEM179, NECTIN1, NRROS, ZIK1, GATA3-AS1, LAPTM4B, AC010145.1, DNM1L, CRPPA,
NID1, DBN1, PTPN23-DT, GPN1, WFDC2, ZG16B, ARB2A, AC104123.1, PCNX2, CDC7, IFNAR2, USP4, MRAP2, ABHD14A-ACY1, TTLL4, UQCRC2, C8orf34-AS1, RNU6-920P, DLL1, ABL2, RB1-DT, PARP12, ENSG00000166848, FUBP1, COLEC11,
PARP6, AC091212.1, MTIF2, AC008760.2, POMC, CCKBR, MRPL54, EXD3, SLC35F1, RAMAC, BKGD, ENSG00000279065, RNA5SP467, ENSG00000271714, SIX5, POLG-DT, ENSG00000231461, CEP192P1, ESYT1, ATP13A2, SHOC1, EXTL2, MIR6508, ENSG00000239556, KIF20A,
LURAP1L-AS1, MAP4K4, PPP1R14A, GOLPH3, AC087623.1, SLC2A1, GHITM, CA13, ENSG00000279353, DIMT1, UGGT1, API5, PTMS, CCDC102B, ENSG00000250546, ENSG00000279713, DDX31, BLOC1S5-TXNDC5, ZNF367, ITGA7, AC092117.1, CLN3, TRPM3, PAXBP1, MIR3659HG,
NAT1, LOC112268136, AC009127.1, AC020978.3, CCNI, AL133372.2, ATG101, PRR14, CYRIB, RPS3P3, NRXN1, PLD6, LRRC27, FAM20B, AC092279.1, AP5B1, USP39, TNFSF9, AF001548.2, TSPYL5, JUNB, AC116351.2, TMEM108, HOXC9, RGS12,
GREM2, ENSG00000226767, LPCAT4, PEX26, MIPOL1, ZNF213-AS1, ZNF655, MTCO1P20, DNAH11, LINC01513, CYP2J2, RPIA, LINC01252, RIN2, ATF6B, MT-TW, FAM111A, SLC6A16, TGFBRAP1, RSL24D1, OTULIN-DT, ZNF284, CNOT6, KDM6A, C1QTNF1,
BIRC6, ABTB2, LINC02762, AC114956.1, CRLS1, AC132872.1, ENSG00000213160, PRODH2, ENSG00000271538, EIF3M, CASC11, TDH, FAM66B, FAM131C, COQ9, CDK10, EMG1, HMCN1, RIN1, H2AC7, PHYHIP, SLC4A3, ENSG00000267383, WNK2, ERBB2,
NPHP1, ZNF501, RPS6P26, IQGAP2-AS1, PKP3, NWD2, C22orf23, YBX2, ZNF219, CHD7, ATXN7L3-AS1, TRAV41, MADD, EEF1A1, MFAP1, PKNOX2-DT, ARHGDIB, GLUD1P2, CCDC9, FOXL2, FSAF1, NKX2-6, C14orf119, C12orf60, TIRAP-AS1,
ST6GAL1, ENSG00000233099, DGKG, ENSG00000254454, TIMMDC1, P4HB, ENSG00000270269, NBPF15, LINC00857, UBE2V1P10, ENSG00000237126, ATG4B, TMEM51, KLK15, DHRS7, ZNF704, ENSG00000230216, ENSG00000255513, BCL2L14, HOXA10, UBASH3B, NEK3, OVCA2, ZNHIT2, PKD1L2,
NCAM2, ZNF43, LRCH3, AFMID, UQCC4, DPP3, MIA, ENSG00000239969, ACOT2, ENSG00000231513, UQCRC1, SAMD5, ENSG00000267858, ENSG00000182814, QRFP, HLF, SDCBP2, KALRN, AP003419.3, UBE2J1, CCNA2, RAD51AP1, PFN3, HMGN1, U2AF1,
ODF2L, ANKRD37, ERGIC2, ENSG00000260057, C19orf44, SAMD4A, ENSG00000203321, LINC01366, TBC1D32, MIR3681HG, ZDHHC17, TRBV20-1, C9, CIMIP2C, PIGBOS1, AL392089.1, H2AC14, MEAF6, F11R, RNF185, ENSG00000232059, MTHFD2L, RNU6-800P, TTC9C, GAPDHP16,
KLRC3, UBE2Q2P2, RNU6-1160P, MTHFD2, SCHLAP1, ARHGAP32, GGCTP1, C8orf33, ADRA2A, YME1L1, AC087897.2, LSM7, ENSG00000279581, FAR2, ROS1, ABT1, PTPRD, ITGA1, ENSG00000254061, CTNNA1-AS1, MTPN, ARFRP1, KLHL42, AC068987.2, RPL21P131,
FAM138B, MYO1B, AL022323.2, PRANCR, MS4A6A, ENSG00000245904, CARD8, AIG1, GLI3, RNVU1-19, FUCA2, LINC02205, ITPR1, STXBP5L, GPC4, ENSG00000253086, MIR3973, FMR1-AS1, COXFA4, SNTA1, WDR5B-DT, NEDD9, CPAP, CHCHD3, ENSG00000212994,
IKBKB-DT, FUNDC1, PLA2G7, ABHD6, VPS18, KDM6B, BCAR3, CERS6-AS1, CHD6, TXNDC9, KIF15, FAM32A, CHCHD10, LCORL, AL691482.3, DEPDC4, ZBED8L, FGF13, GRM2, BTG2-DT, FAM78B, MTM1, FOXP1, TMEM74B, CARD19,
RNA5SP89, CDC25C, OSGIN1, ENSG00000273341, DNAAF4-CCPG1, ENPP3, SEPTIN11, TNRC18, AL596094.1, ATXN2-AS, GLB1L, NAB1, HNRNPM, PPP1R37, MIR3621, NEIL1, AC005944.1, ITGB1, EAPP, AGBL5, DDX11L17, SDHD, ILRUN, LINC00355, MAP4K5,
MTERF4, AP001189.5, HBQ1, TMEM144, ENSG00000261265, TMPO-AS1, AC073508.3, CPEB2, MRPL47, KCNC4, ZAR1L, ATXN7L3, KATNBL1, CTH, VPS33B-DT, HSD3B1, NUFIP1, MAFTRR, ZNF41, F2, FXYD7, IRF6, PLK2, RNA5SP324, APLP2,
ENSG00000247570, TENT4A, SNORD12B, ENSG00000263963, NOL10, PHLDB3, AC245052.1, LRRC71, GIMAP2, CHMP2A, TMEM191A, SH3BP2, MLH1, AC023034.1, HIKESHI, ENSG00000251450, CETN2, ENSG00000256100, AHSP, AL033528.2, ARRB2, CHKB-CPT1B, CD81-AS1, ENSG00000225173, BBIP1,
TUSC3, IRAG1-AS1, AC079174.1, LOC105371430, DMC1, SCN1B, MAPK13, DNMT3L, MSANTD4, RCC2, GPATCH2, TMEM243, XYLT1, ZMYM3, TAF7, SV2B, CBX7, EEFSEC, BAG3, CBLIF, GINS3, KDM5A, PNPLA3, ZNF146, STRADA,
TGIF1, CNTLN, HSPG2, CDKN1A, ENSG00000237276, COX19, SLC25A16, LINC02166, TRAPPC2, PROCA1, SYNGAP1, BEND4, NACAD, BRIX1, ENSG00000259687, EDEM2, ENSG00000257379, PRKAA2, SAR1B, PLSCR3, LYPD6B, PCED1A, ABHD18, TMEM123, RNY3,
TMEM143, RN7SK, RP9P, PTPRH, OIP5, ZKSCAN2-DT, C19orf38, BTBD3, AC087439.1, AL590787.1, EDC3, BACC1, CACNA2D3-AS1, ZDHHC7, PRAC2, ENSG00000233492, MNAT1, LINC01511, CCSER1, LENEP, ENSG00000251011, ISLR2, TSPAN7, PHF6, AL035420.3,
AXDND1, LOXL1, CDKN2AIP, MIR194-2HG, GABRB3, ENSG00000240875, CNOT12, INTS6L, GPD1L, NEUROG3, REEP4, HSD11B1L, SYNJ2BP-COX16, CEP63, CMTR1, PIAS2, SRGAP2, MRNIP-DT, RNA5SP60, MPP3, RNA5SP243, AK7, SEC24D, ARHGEF38, PFKFB3-AS1,
AL157938.2, WNT3, SPATA32, EFNA4, TWNK, KCNJ16, MYOM1, XDH, TLK1, DPM3, CCM2, PPL, ZNF266, USB1, NRP2, ENSG00000246283, SLC1A5, EFNB2, ABHD17A, C9orf72, CXCL16, HYKK, LINC01399, CPOX, MIR4470,
DIAPH3, RN7SL525P, HACD2, TGIF2-RAB5IF, ATXN7, GGPS1, MYO19, KHNYN, NFE2L1-DT, ENSG00000274256, ENSG00000259755, ENSG00000273472, PAM, SLC16A9, ENSG00000214546, TRGV3, AC027644.3, TAF9, AC008735.2, KRT8P12, ENSG00000163156, MT1E, ENSG00000261886, RHPN2, ATG5,
PLEKHA5, SPTY2D1, PRKAR2A, BPIFB5P, CMTM4, TMEM26-AS1, ENSG00000170919, MYO7A, GBA1LP, LINC02725, OSBPL7, MLNR, LINC02593, GALNT17, ACVR2A, GLIPR1L1, MIR4664, WDR81, SMPD4P1, ENSG00000258748, AUP1, TPD52L1, RNF4, LZTR1, AL139424.1,
PCGF1, CPNE1, MOGAT3, LINC02057, ENSG00000259573, PUM3, SLC38A9, TTC23L, TNK1, ENSG00000270876, RNU6-142P, ERVW-1, EXOSC7, ENSG00000226965, ENSG00000257221, SMAD4, C1orf35, AC110058.1, ENSG00000246627, LPAR2, PSMA1, SYT7, ENSG00000279530, WEE1, MIR4637,
AL049840.6, PAX8-AS1, C10orf95, CACNB4, SPINT3, LOC124900448, SEC23A, IRAK2, VASH2, DYM, TTC28-AS1, PTGDR2, DPY19L2P4, TM6SF1, C12orf56, ENSG00000244627, HSD3B7, SH3TC1, FIRRM, ZNF548, MAZ, ENSG00000238022, CYP27A1, LOC124903413, ENSG00000267477,
EFCAB14, COA7, MIR4276, FGL2, TEFM, MILIP, RPS20P29, APOBEC3D, UBE3C, GPR179, ENSG00000257065, AMER1, ENSG00000272205, SMAGP, ZBED3, AC093503.1, AZGP1P2, CEP85L, ADAM17, CHIC1, GNL3L, SOX13, PHPT1, AKAP3, GSN
